# positive regulation of t cell mediated cytotoxicity

Organism: Homo sapiens
Source: Harmonizome dataset GO Biological Process Annotations
Set type: biological process
Association: gene-biological process associations from curated gene annotations
Measurement: association by literature curation

Any process that activates or increases the frequency, rate or extent of T cell mediated cytotoxicity. (Gene Ontology, GO_0001916)

Genes (18):
AZGP1, B2M, FADD, HFE, HLA-E, HLA-F, HLA-G, IL12A, IL12B, IL12RB1, IL23A, IL23R, MR1, NECTIN2, P2RX7, PVR, STX7, XCL1

Link: http://amigo.geneontology.org/amigo/term/GO:0001916
